# delamination

Organism: Drosophila melanogaster
Source: Gene Ontology annotations
Aspect: biological process
Evidence codes: IMP mutant phenotype

The process of negative regulation of cell adhesion that results in a cell or sheet of cells splitting off from an existing epithelial sheet.

Genes annotated directly (4):
- arm (armadillo): involved in, IMP PMID:16962574
- Timp (Tissue inhibitor of metalloproteases): involved in, IMP PMID:16962574
- pygo (pygopus): involved in, IMP PMID:16962574
- disco-r (disco-related): involved in, IMP PMID:16962574

Further genes annotated to more specific terms (7):
par-1, Lkb1, baz, aop, Burs, rk, aos

Identifier: GO:0060232
Parent terms: is a negative regulation of cell-cell adhesion
Child terms with annotated genes: border follicle cell delamination (5); oenocyte delamination (2)
